Disease: spondyloepimetaphyseal dysplasia, Missouri type
Species: Mus musculus
Database: Alliance of Genome Resources disease annotations
Description: A spondyloepimetaphyseal dysplasia that has material basis in mutations in the MMP13 gene which results in a pear-shaped vertebrae, abnormal metaphyseal changes, and genu varum deformities.
Identifier: DOID:0080030
Synonyms: SEMD, Missouri type
Parent terms: is a autosomal dominant disease; is a spondyloepimetaphyseal dysplasia
Evidence codes: IEA electronic annotation

Associated genes (1):
- Mmp13 (matrix metallopeptidase 13): implicated via orthology, IEA based on MMP13 (Hsa)
